# dGTP catabolic process

Organism: Caenorhabditis elegans
Source: Gene Ontology annotations
Aspect: biological process
Evidence codes: IBA biological aspect of ancestor; IDA direct assay

The chemical reactions and pathways resulting in the breakdown of dGTP, guanosine triphosphate.

Genes annotated directly (1):
- sahd-1 (Deoxynucleoside triphosphate triphosphohydrolase sahd-1): involved in, IDA PMID:37567474; IBA

Identifier: GO:0006203
Synonyms: dGTP breakdown; dGTP catabolism; dGTP degradation
Parent terms: is a purine deoxyribonucleotide catabolic process; is a deoxyribonucleoside triphosphate catabolic process; is a purine deoxyribonucleoside triphosphate catabolic process; is a dGTP metabolic process
